Relations of Homo sapiens DPYSL2 in curated interaction databases, through Pathway Commons

DPYSL2 interacts with ACTB (IntAct) [PMID 16260611]; AIMP1 (BioGRID) [PMID 35831314]; AIMP2 (BioGRID) [PMID 35831314]; AP1B1 (BioGRID) [PMID 35831314]; AP1M1 (BioGRID) [PMID 35831314]; AP2A1 (BioGRID) [PMID 12942088, 35831314]; AP2M1 (BioGRID) [PMID 35831314]; ARFIP1 (BioGRID) [PMID 26344197]; ARMC1 (IntAct/BioGRID) [PMID 26186194, 28514442]; ARMC5 (BioGRID) [PMID 35687106]; BAG5 (BioGRID) [PMID 32850835]; BAP1 (BioGRID) [PMID 35446349]; BCR (IntAct/BioGRID) [PMID 32707033]; BICD2 (BioGRID) [PMID 28718761]; BLVRB (BioGRID) [PMID 35271311]; BRD4 (BioGRID) [PMID 32416067]; C9orf78 (BioGRID) [PMID 35241646]; CAP1 (BioGRID) [PMID 26344197, 35831314]; CAPN1 (BioGRID) [PMID 35831314]; CBL (BioGRID) [PMID 36470425]; CCNF (BioGRID) [PMID 33729478, 36114006]; CCT5 (BioGRID) [PMID 35831314]; CCT8 (BioGRID) [PMID 35831314]; CDA (BioGRID) [PMID 26344197]; CDC23 (BioGRID) [PMID 35271311].
DPYSL2 interacts with CDC42 (BioGRID) [PMID 31478661]; CDCA8 (BioGRID) [PMID 26186194]; CDK2 (BioGRID) [PMID 21319273]; CFTR (IntAct) [PMID 36012204]; CGRRF1 (BioGRID) [PMID 32614325]; CIAPIN1 (BioGRID) [PMID 35831314]; CLTC (BioGRID) [PMID 35831314]; CNBP (BioGRID) [PMID 35831314]; CNOT1 (BioGRID) [PMID 35831314]; CRMP1 (IntAct/BioGRID/HPRD) [PMID 12482610, 21900206, 24722188, 32296183]; CUL2 (BioGRID) [PMID 35831314]; CUL3 (BioGRID) [PMID 35563538, 35831314]; CUL4A (BioGRID) [PMID 32235678, 35831314]; CUL4B (BioGRID) [PMID 35831314]; CUL5 (BioGRID) [PMID 35831314]; CYLD (BioGRID) [PMID 31067453]; DARS1 (BioGRID) [PMID 35831314]; DDX6 (BioGRID) [PMID 35831314]; DEAF1 (HPRD) [PMID 10956643]; DGUOK (IntAct/BioGRID) [PMID 26186194, 28514442]; DISC1 (IntAct/BioGRID) [PMID 17043677, 31413325]; DNAAF2 (IntAct/BioGRID) [PMID 26186194, 28514442, 33961781]; DNAJB1 (BioGRID) [PMID 22863883]; DPH2 (BioGRID) [PMID 26344197]; DPYS (IntAct/BioGRID) [PMID 28514442, 33961781].
DPYSL2 interacts with DPYSL3 (IntAct/BioGRID) [PMID 25416956, 28514442, 29892012, 31515488, 32296183, 33961781]; DPYSL4 (IntAct/BioGRID) [PMID 21900206, 33961781]; DPYSL5 (IntAct/BioGRID) [PMID 25416956, 28514442, 29892012, 31515488, 32296183, 33961781]; DSCAM (IntAct) [PMID 35914814]; DSCR9 (IntAct) [PMID 35914814]; DYRK1A (BioGRID) [PMID 30979931, 31024071]; E2F4 (BioGRID) [PMID 35253629]; EEF1E1 (BioGRID) [PMID 35831314]; EIF3J (BioGRID) [PMID 22863883]; EIF4E (BioGRID) [PMID 35831314]; ELAVL1 (BioGRID) [PMID 19322201]; EPRS1 (BioGRID) [PMID 35831314]; ERO1A (BioGRID) [PMID 35831314]; EXOSC7 (BioGRID) [PMID 34133714]; EZH2 (BioGRID) [PMID 36517590]; FASN (BioGRID) [PMID 35831314]; FGD5 (BioGRID) [PMID 33762435]; FKBP4 (BioGRID) [PMID 35831314]; FLNB (BioGRID) [PMID 35831314]; FLNC (BioGRID) [PMID 35831314]; G3BP1 (BioGRID) [PMID 26777405]; G6PD (BioGRID) [PMID 35831314]; GAPDH (BioGRID) [PMID 35831314]; GARS1 (BioGRID) [PMID 35831314]; GORASP2 (IntAct/BioGRID) [PMID 25416956, 29892012, 31515488, 32296183].
DPYSL2 interacts with GPM6A (BioGRID) [PMID 33961781]; GRIN2B (IntAct) [PMID 30871964]; GSK3B (BioGRID/HPRD) [PMID 15652488, 31561361]; HAX1 (IntAct/BioGRID) [PMID 26186194, 28514442, 33961781]; HDAC2 (BioGRID) [PMID 30737378]; HNRNPH1 (BioGRID) [PMID 35831314]; HNRNPL (BioGRID) [PMID 28611215, 35831314]; HSP90AB1 (BioGRID) [PMID 35831314]; HSPA1A (BioGRID) [PMID 32687490, 35831314]; HSPA1B (BioGRID) [PMID 32687490, 35831314]; HSPA7 (BioGRID) [PMID 32687490, 35831314]; HSPA8 (IntAct/BioGRID) [PMID 29568061]; HSPH1 (BioGRID) [PMID 22863883]; HTT (IntAct) [PMID 17500595, 32814053]; IARS1 (BioGRID) [PMID 35831314]; IQCB1 (IntAct/BioGRID) [PMID 21565611]; KARS1 (BioGRID) [PMID 35831314]; KLHDC3 (IntAct/BioGRID) [PMID 26186194, 28514442]; KRT17 (BioGRID) [PMID 29859926]; LARS1 (BioGRID) [PMID 35831314]; LEF1 (IntAct/BioGRID) [PMID 21988832]; LGALS7 (IntAct/BioGRID) [PMID 28514442, 33961781]; LGALS7B (IntAct/BioGRID) [PMID 28514442, 33961781]; LINC01588 (BioGRID) [PMID 33961781]; LRRK2 (IntAct) [PMID 31046837].
DPYSL2 interacts with LUC7L (BioGRID) [PMID 34133714]; LYPLA1 (BioGRID) [PMID 26344197]; MAP4 (BioGRID) [PMID 35831314]; MAPT (IntAct) [PMID 35063084]; MARCHF2 (BioGRID) [PMID 32614325]; MARCHF3 (BioGRID) [PMID 32614325]; MARS1 (BioGRID) [PMID 35831314]; MAT2A (BioGRID) [PMID 35831314]; MCM2 (BioGRID) [PMID 25963833]; MDP1 (BioGRID) [PMID 28675297]; MICALL1 (IntAct) [PMID 20801876]; MKRN2 (BioGRID) [PMID 32460013]; MMAB (BioGRID) [PMID 33961781]; MYC (BioGRID) [PMID 29467282]; NAA40 (BioGRID) [PMID 33916271]; NEK7 (IntAct/BioGRID) [PMID 32707033]; NGB (BioGRID) [PMID 31405213]; NHLRC2 (BioGRID) [PMID 31594818]; NIN (BioGRID) [PMID 28718761]; NT5DC3 (BioGRID) [PMID 35831314]; NTMT1 (BioGRID) [PMID 26344197]; NTRK1 (BioGRID) [PMID 25921289]; NUBP1 (BioGRID) [PMID 33961781]; NUDC (BioGRID) [PMID 35831314]; NUDCD2 (BioGRID) [PMID 32665550].
DPYSL2 interacts with NUFIP1 (IntAct/BioGRID) [PMID 26186194, 28514442, 33961781]; NUMB (BioGRID/HPRD) [PMID 12942088]; OTULIN (BioGRID) [PMID 37589075]; PAK2 (BioGRID) [PMID 35831314]; PCBP1 (BioGRID) [PMID 35102251]; PDE3A (BioGRID) [PMID 22863883]; PEPD (BioGRID) [PMID 35831314]; PLD2 (HPRD) [PMID 11741937]; PLEKHA4 (BioGRID) [PMID 31091453]; PLEKHF2 (BioGRID) [PMID 35831314]; PLS3 (BioGRID) [PMID 35831314]; PPM1H (BioGRID) [PMID 35831314]; PPP1CA (BioGRID) [PMID 17683050]; PPP1CC (BioGRID) [PMID 17683050]; PRDX2 (BioGRID) [PMID 30315937]; PREX1 (BioGRID) [PMID 26792863]; PRKAR1A (BioGRID) [PMID 35831314]; PRKN (BioGRID) [PMID 35256949, 35509820]; PUS7 (BioGRID) [PMID 22863883]; QARS1 (BioGRID) [PMID 35831314]; RAB1A (BioGRID) [PMID 35831314]; RACGAP1 (BioGRID) [PMID 35271311]; RAN (BioGRID) [PMID 35831314]; RANBP6 (BioGRID) [PMID 22863883]; RARS1 (BioGRID) [PMID 35831314].
DPYSL2 interacts with RBX1 (BioGRID) [PMID 35831314]; RCC1 (BioGRID) [PMID 35831314]; RNF123 (BioGRID) [PMID 29676528]; RNF7 (BioGRID) [PMID 35831314]; RNMT (BioGRID) [PMID 35831314]; ROCK1 (HPRD) [PMID 12482610]; RRP7A (BioGRID) [PMID 26186194]; RUNX1 (BioGRID) [PMID 28533407]; SCIN (BioGRID) [PMID 35831314]; SCPEP1 (BioGRID) [PMID 35831314]; SEPTIN9 (BioGRID) [PMID 35831314]; SERBP1 (BioGRID) [PMID 35831314]; SIRT7 (BioGRID) [PMID 22586326]; SPDL1 (BioGRID) [PMID 30258100]; SPSB3 (BioGRID) [PMID 33961781]; STAU1 (BioGRID) [PMID 36232890]; STK10 (BioGRID) [PMID 35831314]; STT3B (BioGRID) [PMID 35271311]; SUGT1 (BioGRID) [PMID 35831314]; SWSAP1 (IntAct) [PMID 31665741]; TAFA3 (IntAct/BioGRID) [PMID 28514442, 33961781]; TARDBP (BioGRID) [PMID 35831314]; TENT5C (BioGRID) [PMID 32963011]; TEX101 (IntAct/BioGRID) [PMID 30097533]; TGIF2LY (IntAct/BioGRID) [PMID 28514442].
DPYSL2 interacts with TGOLN2 (BioGRID) [PMID 35696571]; TIPARP (BioGRID) [PMID 35439318]; TNIK (IntAct/BioGRID) [PMID 17043677, 31413325]; TOLLIP (BioGRID) [PMID 33545068]; TPD52L1 (BioGRID) [PMID 35831314]; TPRKB (BioGRID) [PMID 35831314]; TRAF2 (BioGRID) [PMID 35831314]; TRIM14 (BioGRID) [PMID 29053956]; TRIM67 (BioGRID) [PMID 36215168]; TRMT61A (BioGRID) [PMID 35831314]; TSG101 (BioGRID) [PMID 26344197]; TUBA1A (IntAct/BioGRID) [PMID 29568061]; TUBB (BioGRID/HPRD) [PMID 12134159, 34079125]; UBA1 (BioGRID) [PMID 35831314]; UBE2I (BioGRID) [PMID 27940916]; UBL3 (BioGRID) [PMID 35411049]; UNC13D (BioGRID) [PMID 26344197]; UNK (BioGRID) [PMID 25737280]; VCP (BioGRID) [PMID 35562734]; VIRMA (BioGRID) [PMID 29507755]; VPS28 (BioGRID) [PMID 26344197]; WDR5 (BioGRID) [PMID 33022573]; WDR83 (IntAct/BioGRID) [PMID 26186194, 28514442, 33961781]; WWP2 (BioGRID) [PMID 31048545]; XPO1 (BioGRID) [PMID 35831314].
DPYSL2 interacts with XPO7 (BioGRID) [PMID 22863883]; YWHAZ (BioGRID) [PMID 35831314]; ZDHHC5 (IntAct) [PMID 31402609]; ZNF706 (BioGRID) [PMID 35831314]; ZRANB1 (BioGRID) [PMID 35944360].